# U4atac snRNA binding (GO:0030622)

Organism: Homo sapiens
Source: miEAA, GO Annotations indirect mature

microRNAs (41):
- hsa-let-7b-5p
- hsa-miR-10a-5p
- hsa-miR-1226-3p
- hsa-miR-1249-5p
- hsa-miR-1303
- hsa-miR-149-3p
- hsa-miR-155-5p
- hsa-miR-16-5p
- hsa-miR-193b-3p
- hsa-miR-197-3p
- hsa-miR-23b-3p
- hsa-miR-2467-3p
- hsa-miR-3179
- hsa-miR-3202
- hsa-miR-324-5p
- hsa-miR-34a-5p
- hsa-miR-383-3p
- hsa-miR-4476
- hsa-miR-4510
- hsa-miR-4525
- hsa-miR-4716-3p
- hsa-miR-4728-5p
- hsa-miR-4733-3p
- hsa-miR-484
- hsa-miR-5010-5p
- hsa-miR-5588-3p
- hsa-miR-6124
- hsa-miR-6127
- hsa-miR-6129
- hsa-miR-6130
- hsa-miR-6133
- hsa-miR-6507-3p
- hsa-miR-6785-5p
- hsa-miR-6794-5p
- hsa-miR-6797-5p
- hsa-miR-6873-5p
- hsa-miR-6876-5p
- hsa-miR-6883-5p
- hsa-miR-766-5p
- hsa-miR-877-3p
- hsa-miR-92a-3p
